Organism: Bos taurus
Source: Gene Ontology annotations
Aspect: biological process
Evidence codes: IBA biological aspect of ancestor; ISS sequence or structural similarity

Genes annotated directly (1):
- TMEM97 (transmembrane protein 97): involved in, ISS; IBA

Further genes annotated to more specific terms (5):
- ABCA12 (ATP binding cassette subfamily A member 12)
- ABCA2 (ATP binding cassette subfamily A member 2)
- ARV1 (ARV1 homolog, fatty acid homeostasis modulator)
- NUS1 (NUS1 dehydrodolichyl diphosphate synthase subunit)
- SCP2 (sterol carrier protein 2)

GO term: regulation of intracellular lipid transport
Any process that modulates the frequency, rate or extent of the directed movement of lipids within cells.
Identifier: GO:0032377
Parent terms: is a regulation of lipid transport; is a regulation of intracellular transport
Regulates: regulates intracellular lipid transport
Child terms with annotated genes: positive regulation of intracellular lipid transport (2); regulation of intracellular sterol transport (5)
